Organism: Homo sapiens
Source: DGIdb

Targets (8):
- ATAD5 (ATPase family AAA domain containing 5): DTC
- CYP1A2 (cytochrome P450 family 1 subfamily A member 2): DTC
- CYP2C19 (cytochrome P450 family 2 subfamily C member 19): DTC
- CYP2C9 (cytochrome P450 family 2 subfamily C member 9): DTC
- CYP2D6 (cytochrome P450 family 2 subfamily D member 6 (gene/pseudogene)): DTC
- CYP3A4 (cytochrome P450 family 3 subfamily A member 4): DTC
- MTOR (mechanistic target of rapamycin kinase): DTC
- THPO (thrombopoietin): DTC

Compound: DIPHENYLENEIODONIUM
